# increased error-prone translesion synthesis

Organism: Schizosaccharomyces pombe
Source: PomBase single-locus phenotype annotations

A cell phenotype observed in the vegetative growth phase of the life cycle in which error-prone translesion synthesis occurs to a greater extent than normal. Error-prone translesion synthesis a DNA repair process that results in the conversion of DNA-damage induced single-stranded gaps into large molecular weight DNA after replication.

Genes whose perturbation gives this phenotype (1):
- rad9 (checkpoint clamp complex protein Rad9): rad9-T225C (amino_acid_mutation, Not assayed or wild type, Other) PMID:17515930

Identifier: FYPO:0004436
Synonyms: increased DNA repair via error-prone translesion synthesis; increased error-prone translesion synthesis during vegetative growth
Parent terms: is a abnormal error-prone translesion synthesis
